positive regulation of Wnt signaling pathway (GO:0030177)
Drosophila melanogaster, FlyEnrichr library GO Biological Process 2018

Set type: genes annotated to a Gene Ontology biological process

Genes (42):
kto Gint3 ttv Ssdp ebd1 CtBP pont Diap1 Flo2 wls Pp1alpha-96A hyx Klp64D Usp47 botv Vps35 Dyrk2 Cow Wnk spen hyd ewg apolpp dally Tnks
skd dco Hipk gish Nek2 Usp8 pygo nito trbd Swim lgs flw mts nej dlp Pp1-87B tws
